Organism: Saccharomyces cerevisiae S288C
Source: Alliance of Genome Resources disease annotations
Evidence codes: IEA electronic annotation

Associated genes (1):
- SSO1 (syntaxin): implicated via orthology, IEA based on STX4 (Hsa)

Disease: autosomal recessive nonsyndromic deafness 123
An autosomal recessive nonsyndromic deafness characterized by bilateral severe to profound hearing impairment with onset as early as the first decade of life that has material basis in homozygous mutation in the STX4 gene on chromosome 16p11.
Identifier: DOID:0070670
Synonyms: DFNB123
Parent terms: is a autosomal recessive nonsyndromic deafness
